Plasma cell, Breast, Triple-negative breast cancer
Homo sapiens, CellMarker 2.0

Cell Ontology: CL:0000786
Papers: Stromal cell diversity associated with immune evasion in human triple-negative breast cancer. The EMBO journal 2020 (PMID 32790115)
Tissue: Breast
Condition: Triple-negative breast cancer

Marker genes (1):
- JCHAIN (joining chain of multimeric IgA and IgM): experiment (PMID 32790115)
